Organism: Homo sapiens
Source: Enrichr library Enrichr Users Contributed Lists 2020
Set type: gene lists contributed by users
Resource: https://maayanlab.cloud/Enrichr

Genes (172):
NDRG2, NOC4L, MRPS15, CAPNS1, TACC3, SERPINA3, PTTG3P, S100A5, RUVBL2, SAA4, PTTG1, ISG15, COX6B1, SERPINB1, PTGES, RPL21, ZRSR2, EIF3CL, CKS1B, BCL7C, NDUFS8, ALDH3B1, C4A, MYO1A, OASL,
FBL, ZRSR2P1, PDZK1IP1, RBM42, SLC2A8, TEX54, RPS15, SCAND1, CCDC124, TINAGL1, DHRS3, XAB2, GADD45B, SART1, ARFGAP2, IGFBP4, BCAM, ALOX5AP, SAA3P, CDC20, TSPYL2, KIF22, C4B_2, CDK1, POLR2A,
DPM3, RGS6, SELENOM, BIRC5, HJURP, AURKB, DLGAP5, GPX4, PTGES3L-AARSD1, PSMB3, SAA1, COL17A1, MZT2B, CDCA5, TAC3, CDKN3, HLA-DRA, EDF1, RPLP2, SLC39A4, A4GALT, ATG9B, PLAT, BAIAP2L2, GRIK4,
MEF2C, VIPR1, WFDC2, STOM, ADAMTS14, DRD4, NEK2, CCL5, INAFM1, SERPINA5, MRPL23, COX7A2P2, UCP2, PAXX, SULT1C2, EDN2, COX7A2, AARSD1, NDUFV1, C5AR1, ANKRD24, S100A2, VPS18, GPX1, CCDC9,
PTGES3L, HSPBP1, LMAN1L, NDUFB7, MUSK, SMOX, IGFBP6, WDR74, SELENOW, NSMCE1, CD74, MDK, ACTN4, MZT2A, NDUFS5, DHRS2, CCDC85B, PTTG2, PLAC8, UQCRC1, SERPINB4, G6PC3, LTBP3, ID1, C4B,
DDX41, ADAMTS15, MCEMP1, CYP1A1, SNHG15, NUDC, CIT, SRM, CPLX3, BAG1, FOSL1, NUSAP1, PROSER2, RHBDD2, TGFB2, FBXO32, VGF, KRT7, ASPSCR1, SACK1A, PIM3, FBLN1, RRAD, DNAH2, IQGAP3,
TRAPPC5, PRSS36, DCDC2C, MKI67, PLK1, TGM2, UBE2C, EIF3C, SAA2, ZNF622, BST2, CHMP2A, LST1, PPP2R1A, ZNF593, SERPINB3, EIF3G, RRM2, TRIM29, STAP2, NRGN, DCXR

Gene list: pre start tram ver downed
